autosomal recessive proximal renal tubular acidosis
Rattus norvegicus, Rat Genome Database disease ontology annotations

A renal tubular transport disease characterized by an isolated defect in the proximal tubule leading to the decreased reabsorption of bicarbonate and consequentially to urinary bicarbonate wastage.

Identifier: DOID:0061167
Parent terms: is a autosomal recessive disease; is a proximal renal tubular acidosis
Evidence codes: ISO sequence orthology

Genes annotated directly (2):
- Slc44a4 (solute carrier family 44, member 4): ISO from ClinVar PMID:25741868
- Slc4a4 (solute carrier family 4 member 4): ISO from ClinVar PMID:18658147
